Organism: Homo sapiens
Source: ChEA3 tissue library, heart
Content: genes co-expressed with the factor in samples of this tissue

Co-expressed genes (300):
CCDC171, PUS7L, ZNF717, RAB11FIP2, ANKRD36C, ZNF44, NAALADL2, CREB1, ZNF790, RP11-1023L17.1, STXBP4, HYDIN, TEX35, CUBN, EFHC1, ZNF829, ZNF37BP, EFCAB3, ZNF529, INO80D, NOTCH2NLA, ACVR2A, TTC21B, GPATCH2L, MCPH1,
TPH2, IGFL4, MAGI2, DNAI4, TULP4, HYCC2, SYT16, SETMAR, ZNF37A, FAM151B, SPATA17, CAPS2, MTERF1, ADAM32, CUL5, RP11-646I6.3, ZNF573, ANKRD36, ZNF546, SAMD5, ZNF519, ZNF470, CCDC148, ZNF433, CTD-2554C21.2,
CCDC88A, PAX8, LRRC37A17P, DTWD1, MFAP3, WRN, BIRC6, ZNF559-ZNF177, ZNF549, RRN3P1, NBPF10, DYNAP, CDC14A, C12orf60, SMIM8, ZNF354C, ZNF780A, LINC00680, CNTLN, DPY19L4, BCLAF3, EFCAB13, POLK, ERCC8, SCART1,
KIF27, NSUN3, EYA1, NBPF14, PRR4, ERCC6L2, RP11-453N18.1, SIGLEC8, LCORL, ZNF225, TPRXL, ZNF154, PFN1P2, NXNL2, LRRC37A4P, EDRF1, GNB4, METTL6, AP000769.1, ZNF543, ZRANB1, WDR89, AC000367.1, TBC1D32, PEX1,
KAT6B, NRIP1, ZNF75D, SUZ12P1, MTO1, GUCY1A2, ARK2N, CA5B, GANC, UHRF2, CFAP44, ZNF442, STX17, EFCAB6, RP5-1021I20.4, HLA-L, CEP152, MMAA, CECR7, ZBTB35, PIK3C2G, USP3, SRGAP1, ZNF490, THAP9,
DMXL2, LRRC37A15P, NPAP1, NAB1, QTMAN, ZNF805, SULT1C5P, TRAPPC3L, ZNF333, PROX2, SLC13A4, MBOAT1, POLR1HASP, RP11-98J23.2, DISC1, SPEF2, EFCAB5, ULK4, ZBTB1, KCNB1, MCM9, SUGT1, MORC3, FAT4, ZNF140,
DET1, RP11-9J18.1, RP11-226E21.4, HSD17B2, CCT6A3P, RP11-252A24.2, GUSBP1, SMAD1, LONP2, SCIN, CSNK1A1, ZNF322, PTPRQ, FAM227A, ZNF283, STARD13, ZNF615, IFT38, DMAC2L, ZNF845, RDH16, ANKRD18EP, EPC1, ZNF518A, ZNF562,
KIAA2012, ZNF548, ZNF772, RP11-568K15.1, MYO9A, ZNF876P, RP3-449O17.1, TTC5, BMS1P1, ATOSA, TAOK1, GK, DLEU1, ALG10, ERVW-1, RP11-153M7.3, ZNF22, GUSBP9, TMEM26, PTPRG, MOSMO, ZNF780B, FBXO25, DNM1P46, ITGA9,
USH2A, ZNF726, GSTO2, CCDC144BP, APOL4, SMG1P1, NBPF1, FAM13A, ZNF17, FCRL3, KRIT1, ZKSCAN7, ZNF718, PRKG1, TMPRSS4, THUMPD3, BTBD3, NRP1, ROCK1, ZNF254, ZNF141, ZNF492, C1QTNF3-AMACR, CDKL5, SRGAP3,
FAM47E, DENND6A, KRABD5, NBPF12, HOXD3, SSPN, CFL1P1, GTF2IP7, WDFY3, CCDC18, ZNF273, KRT18P31, CNKSR3, ZNF701, SYNJ2BP, METTL15, RP3-472M2.2, ATAD2B, SLC25A51, SLITRK5, MIER3, ARHGAP11B, SNX18P3, PTEN, UBE2Q2P2,
USP6NL, ZNF480, PEG3, JRK, FAR2, MKLN1, ZNF14, ALG14, TMF1, NMNAT1, CSNK1G1, OSGEPL1, VDAC1P8, ZNF793, ABCB4, HAO2, NOL10, PCDHB11, DYNC1H1, TPH1, SLC3A1, FAM186A, LRRC58, TPTE2P2, SMG1P6,
MTHFD2L, SHQ1, RP11-705C15.2, SSTR2, SLC16A10, OBI1, CC2D2B, ZNF304, HERC1, ZNF569, IYD, CDYL2, ZNF268, CCDC30, ZSCAN5A, FBXL13, ZNF551, AC156455.2, ADCY10P1, WDR17, HDX, FAT1, ZNF28, ZNF773, FAM111B

Transcription factor: ZNF736 (zinc finger protein 736)
